# retina vasculature development in camera-type eye (GO:0061298)

Organism: Homo sapiens
Source: miEAA, GO Annotations indirect mature

microRNAs (233):
hsa-let-7a-3p, hsa-let-7b-3p, hsa-let-7b-5p, hsa-let-7f-1-3p, hsa-miR-100-3p, hsa-miR-100-5p, hsa-miR-101-3p, hsa-miR-103a-2-5p, hsa-miR-103a-3p, hsa-miR-105-5p, hsa-miR-106b-5p, hsa-miR-107, hsa-miR-1224-5p, hsa-miR-1233-5p, hsa-miR-1237-5p, hsa-miR-125b-1-3p, hsa-miR-126-3p, hsa-miR-1273h-5p, hsa-miR-1277-5p, hsa-miR-128-1-5p, hsa-miR-128-2-5p, hsa-miR-128-3p, hsa-miR-129-5p, hsa-miR-1301-3p, hsa-miR-1304-3p,
hsa-miR-1304-5p, hsa-miR-130a-3p, hsa-miR-130b-3p, hsa-miR-134-3p, hsa-miR-135a-5p, hsa-miR-135b-5p, hsa-miR-139-3p, hsa-miR-140-3p, hsa-miR-140-5p, hsa-miR-141-3p, hsa-miR-143-3p, hsa-miR-146b-5p, hsa-miR-149-3p, hsa-miR-153-3p, hsa-miR-17-5p, hsa-miR-181a-5p, hsa-miR-181b-5p, hsa-miR-181c-5p, hsa-miR-181d-5p, hsa-miR-1827, hsa-miR-190a-3p, hsa-miR-1910-3p, hsa-miR-192-5p, hsa-miR-194-5p, hsa-miR-196a-5p,
hsa-miR-196b-5p, hsa-miR-19a-3p, hsa-miR-19b-3p, hsa-miR-200c-3p, hsa-miR-203a-3p, hsa-miR-2054, hsa-miR-20a-5p, hsa-miR-20b-5p, hsa-miR-21-5p, hsa-miR-215-5p, hsa-miR-218-5p, hsa-miR-221-3p, hsa-miR-224-5p, hsa-miR-2276-3p, hsa-miR-23b-3p, hsa-miR-24-3p, hsa-miR-26b-5p, hsa-miR-27a-3p, hsa-miR-27b-3p, hsa-miR-296-5p, hsa-miR-297, hsa-miR-298, hsa-miR-29a-3p, hsa-miR-29b-1-5p, hsa-miR-29b-3p,
hsa-miR-29c-3p, hsa-miR-300, hsa-miR-302b-5p, hsa-miR-302c-3p, hsa-miR-302d-5p, hsa-miR-30b-3p, hsa-miR-30b-5p, hsa-miR-3127-3p, hsa-miR-3153, hsa-miR-32-5p, hsa-miR-329-5p, hsa-miR-335-5p, hsa-miR-34a-5p, hsa-miR-34c-5p, hsa-miR-361-3p, hsa-miR-3612, hsa-miR-3615, hsa-miR-3685, hsa-miR-3689a-3p, hsa-miR-3689b-3p, hsa-miR-3689c, hsa-miR-369-3p, hsa-miR-374a-5p, hsa-miR-374b-5p, hsa-miR-381-3p,
hsa-miR-384, hsa-miR-3927-3p, hsa-miR-4263, hsa-miR-4282, hsa-miR-4310, hsa-miR-4326, hsa-miR-4451, hsa-miR-4464, hsa-miR-4488, hsa-miR-4505, hsa-miR-4514, hsa-miR-452-5p, hsa-miR-455-3p, hsa-miR-4659a-3p, hsa-miR-4659b-3p, hsa-miR-4666a-3p, hsa-miR-4668-5p, hsa-miR-4676-3p, hsa-miR-4684-5p, hsa-miR-4690-5p, hsa-miR-4692, hsa-miR-4693-5p, hsa-miR-4697-5p, hsa-miR-4712-5p, hsa-miR-4716-5p,
hsa-miR-4719, hsa-miR-4728-5p, hsa-miR-4731-5p, hsa-miR-4748, hsa-miR-4751, hsa-miR-4753-5p, hsa-miR-4761-5p, hsa-miR-4768-5p, hsa-miR-4772-3p, hsa-miR-4799-5p, hsa-miR-483-5p, hsa-miR-490-5p, hsa-miR-5004-5p, hsa-miR-5011-5p, hsa-miR-5047, hsa-miR-5087, hsa-miR-5088-3p, hsa-miR-511-3p, hsa-miR-519d-3p, hsa-miR-544a, hsa-miR-545-5p, hsa-miR-548a-3p, hsa-miR-548ae-3p, hsa-miR-548ah-3p, hsa-miR-548aj-3p,
hsa-miR-548am-3p, hsa-miR-548aq-3p, hsa-miR-548ar-3p, hsa-miR-548az-3p, hsa-miR-548c-3p, hsa-miR-548e-3p, hsa-miR-548f-3p, hsa-miR-548j-3p, hsa-miR-548x-3p, hsa-miR-550b-3p, hsa-miR-5571-5p, hsa-miR-5582-3p, hsa-miR-567, hsa-miR-5692b, hsa-miR-5692c, hsa-miR-574-5p, hsa-miR-576-5p, hsa-miR-577, hsa-miR-5787, hsa-miR-6134, hsa-miR-628-5p, hsa-miR-630, hsa-miR-637, hsa-miR-650, hsa-miR-6509-5p,
hsa-miR-6511a-5p, hsa-miR-6516-5p, hsa-miR-6724-5p, hsa-miR-6733-5p, hsa-miR-6736-3p, hsa-miR-6739-5p, hsa-miR-6746-5p, hsa-miR-6749-3p, hsa-miR-6756-3p, hsa-miR-6773-5p, hsa-miR-6778-5p, hsa-miR-6779-5p, hsa-miR-6780a-3p, hsa-miR-6780a-5p, hsa-miR-6785-5p, hsa-miR-6787-3p, hsa-miR-6799-5p, hsa-miR-6800-3p, hsa-miR-6800-5p, hsa-miR-6802-5p, hsa-miR-6808-5p, hsa-miR-6817-3p, hsa-miR-6831-5p, hsa-miR-6833-3p, hsa-miR-6846-5p,
hsa-miR-6848-5p, hsa-miR-6867-5p, hsa-miR-6873-3p, hsa-miR-6875-3p, hsa-miR-6877-5p, hsa-miR-6881-3p, hsa-miR-6883-5p, hsa-miR-6885-3p, hsa-miR-6890-3p, hsa-miR-6893-5p, hsa-miR-7-5p, hsa-miR-7106-5p, hsa-miR-7110-3p, hsa-miR-7114-5p, hsa-miR-7156-3p, hsa-miR-7157-5p, hsa-miR-7160-5p, hsa-miR-767-5p, hsa-miR-770-5p, hsa-miR-7853-5p, hsa-miR-7854-3p, hsa-miR-8075, hsa-miR-8485, hsa-miR-892c-3p, hsa-miR-9-5p,
hsa-miR-92a-3p, hsa-miR-92b-3p, hsa-miR-93-3p, hsa-miR-93-5p, hsa-miR-940, hsa-miR-942-5p, hsa-miR-944, hsa-miR-98-3p
